Organism: Mus musculus
Source: Enrichr library MGI Mammalian Phenotype 2017
Set type: genes associated with a phenotype

Genes (14):
Abca12 Cdk5 Clcf1 Cntfr Dhcr7 Dync1h1 Grin2b Hand2 Igf2r Inhba Kcnj13 Ntrk2 Pou4f1 Slc27a4

Gene set: MP:0001435 no suckling reflex
